# Adermatoglyphia

Organism: Homo sapiens
Source: Harmonizome dataset DISEASES Text-mining Gene-Disease Association Evidence Scores 2025
Set type: disease
Association: gene-disease associations from automated text-mining of biomedical literature
Measurement: association by text-mining

Genes (187):
HP SMARCAD1 IGF1 GH1 OCLN ALB AOC1 TJP1 ENOX2 GPX3 GPX2 INS CLDN1 GPX7 GPX6 GPX8 GPX5 CLDN7 IL6 IL1B AMY2A IL10 AMY2B GPT LEP
MANBA AMY1B TNF VRTN SLC5A1 IFNG ACTB CP MUC2 SLC15A1 ACE2 CAST PRL SLC1A1 GHRL MYH2 QTRT1 GAPDH ELOVL2 MSTN TLR4 HSFX1 MYH4 CLDN3 NR2C2
CD4 CTRB2 CD8A CTRB1 HMOX1 IL4 IGFBP2 ACACA KEAP1 ORM2 SLC2A2 ACE SLC30A1 GNRH1 SREBF1 PPARA SCD ORM1 MC4R PYY NQO1 POMC SLC6A19 BCKDHA IGF2
CD19 PPARG FASN IL2 MB CKB CKM CKMT2 CWC15 CKMT1B GHRH DUSP5 PPARGC1A FABP4 FABP2 MGAM NFE2L2 ACOX1 IGFBP3 SOWAHB POMT2 DAG1 IGF1R POMGNT1 SLC7A9
FERMT1 GPT2 GCG SI CSE1L MT1E POMT1 MYOD1 TAS2R16 SOD1 CXCL8 TRH ST6GALNAC2 FAM184B DUSP18 GHR MYH6 FADS1 SLC16A1 OXT FKTN NPY LPL MYH14 CPA6
GCLM ADIG PXDNL PXDN PTPRC LBP SLC7A6 GCLC CPLANE2 SLC60A2 MYH1 FCGR3B MTOR FURIN NCAPG TAS2R50 FKRP B3GALNT1 FCGR3A ADSS2 CSN1S1 MYF5 SPCS3 MYD88 LCORL
HSPA4 LTF SLC7A7 CTSZ DR1 IL1A LOC102723407 CCK NDUFA2 FCRLB TLR2 UCP2 ADGB CSN2 DGAT1 FABP1 SLC5A10 CTBP2 RPLP0 CASTOR2 FANCB ELOVL5 CPT1B GHSR SLC7A1
HMGCS1 CYTH3 TJP2 TINF2 MYOG RPS6KB1 IL7R NLE1 TGFB1 SLC9A3 SSBP1 NRF1
